membrane organization
Dictyostelium discoideum, Gene Ontology annotations

A process which results in the assembly, arrangement of constituent parts, or disassembly of a membrane. A membrane is a double layer of lipid molecules that encloses all cells, and, in eukaryotes, many organelles; may be a single or double lipid bilayer; also includes associated proteins.

Identifier: GO:0061024
Synonyms: cellular membrane organisation; cellular membrane organization; membrane organisation
Parent terms: is a cellular component organization
Child terms with annotated genes: vesicle budding from membrane (14); nuclear envelope organization (12); mitochondrial membrane organization (15); plasma membrane organization (35); membrane invagination (31); protein insertion into membrane (18); membrane fusion (50); midbody abscission (5); membrane assembly (5); nuclear membrane organization (6); endoplasmic reticulum membrane organization (2); regulation of membrane lipid distribution (21); lysosomal membrane organization (2); intermembrane lipid transfer (23)
Aspect: biological process
Evidence codes: IBA biological aspect of ancestor

Genes annotated directly: involved in, IBA (5):
- sarA (ARF/SAR superfamily protein)
- tmem33 (TMEM33 family protein)
- DDB_G0276005 (hypothetical protein)
- DDB_G0274997 (SAP DNA-binding domain-containing protein)
- sarB (ARF/SAR superfamily protein)

Further genes annotated to more specific terms (203):
act1, act10, act11, act12, act13, act14, act15, act16, act17, act19, act2, act20, act21, act22, act24, act3, act4, act5, act6, act7, act8, act9, arsA, atg9, atp9b,
bcs1lA, bcs1lB, calA, cenB, clmA, cnrF, cnxA, corA, crtA, ctxA, DAip1, Dd5P4, DDB_G0267590, DDB_G0267752, DDB_G0268048, DDB_G0268384, DDB_G0268452, DDB_G0268704, DDB_G0269380, DDB_G0269934, DDB_G0269942, DDB_G0270412, DDB_G0271044, DDB_G0271086, DDB_G0271730,
DDB_G0274715, DDB_G0274775, DDB_G0274805, DDB_G0275331, DDB_G0275389, DDB_G0275535, DDB_G0275765, DDB_G0275795, DDB_G0275849, DDB_G0275871, DDB_G0275959, DDB_G0276227, DDB_G0276243, DDB_G0276375, DDB_G0276541, DDB_G0276567, DDB_G0277133, DDB_G0277149, DDB_G0278461, DDB_G0278773, DDB_G0278793, DDB_G0279183, DDB_G0279731, DDB_G0279823, DDB_G0280235,
DDB_G0281401, DDB_G0281429, DDB_G0281627, DDB_G0281815, DDB_G0282209, DDB_G0282959, DDB_G0283011, DDB_G0283573, DDB_G0283687, DDB_G0283831, DDB_G0283865, DDB_G0284263, DDB_G0285365, DDB_G0286765, DDB_G0286811, DDB_G0286891, DDB_G0287165, DDB_G0287279, DDB_G0289915, DDB_G0290971, DDB_G0292148, DDB_G0292396, DDB_G0292622, DDB_G0293138, DDB_G0293284,
DDB_G0293606, DDB_G0293626, DDB_G0293712, DDB_G0294571, dlpA, dlpB, dnmA, dymA, fia, forB, forG, fttB, grlL, hd, icmA-1, icmA-2, lmpA, lmpB, lmpC, mmgt, myoD, myoE, myoF, myoK, nxnA,
osbH, osbK, oxaA, oxaB, paxB, pip5k3, pitA, pitB, pitC, pitD, prpf4B, rab7A, rab7B, rabK1, rabK2, rabK3, rabL, rabM, rabN1, rabN2, rft1, romo1, rsc5, rtoA, sec1,
sec13, sec20, sec23, sec24, sec24l, sec31, sepA, sibA, sibB, sibC, sibD, sir2A, sybA, sybB, syn10, syn16A, syn16B, syn1A, syn1B, syn5, syn7A, syn7B, syn8A, syn8B, talA,
taz, timm10, timm9, tipC, tmem111, tmem93, tom7, tsg101, tstD, vamp7A, vamp7B, vasP, vatM, vmp1, vps13A, vps13B, vps13D, vps13E, vps13F, vps20, vps32, vps41, vps60, vps8, vti1A,
vti1B, yipf5, ykt6
